Organism: Homo sapiens
Source: miEAA, miRPathDB WikiPathways mature

microRNAs (38):
- hsa-let-7f-2-3p
- hsa-miR-101-3p
- hsa-miR-106a-5p
- hsa-miR-10b-5p
- hsa-miR-1179
- hsa-miR-124-5p
- hsa-miR-125a-5p
- hsa-miR-1263
- hsa-miR-138-5p
- hsa-miR-16-2-3p
- hsa-miR-18a-5p
- hsa-miR-206
- hsa-miR-20b-5p
- hsa-miR-22-3p
- hsa-miR-2355-3p
- hsa-miR-27a-3p
- hsa-miR-27a-5p
- hsa-miR-27b-3p
- hsa-miR-302a-3p
- hsa-miR-302c-3p
- hsa-miR-302d-3p
- hsa-miR-320e
- hsa-miR-372-3p
- hsa-miR-3922-3p
- hsa-miR-4278
- hsa-miR-4667-5p
- hsa-miR-4677-3p
- hsa-miR-4700-5p
- hsa-miR-488-5p
- hsa-miR-519c-3p
- hsa-miR-520c-3p
- hsa-miR-5590-5p
- hsa-miR-615-5p
- hsa-miR-6757-5p
- hsa-miR-7155-5p
- hsa-miR-7848-3p
- hsa-miR-8089
- hsa-miR-9-3p

microRNA set: Nuclear Receptors
